microRNA set: GO0071391 cellular response to estrogen stimulus
Species: Mus musculus
Database: miEAA, miRWalk GO mature

microRNAs (3):
mmu-miR-181a-5p, mmu-miR-7b-5p, mmu-miR-9-5p
